Relations of Homo sapiens C19orf33 in curated interaction databases, through Pathway Commons

C19orf33 interacts with APP (BioGRID) [PMID 21832049]; CC2D1A (BioGRID) [PMID 35831314]; DEK (BioGRID) [PMID 35831314]; DR1 (BioGRID) [PMID 35831314]; DRAP1 (BioGRID) [PMID 35831314]; DVL2 (IntAct/BioGRID) [PMID 26496610]; FHL2 (BioGRID) [PMID 35831314]; GTF3C5 (BioGRID) [PMID 35831314]; HDAC1 (BioGRID) [PMID 35831314]; KIF20A (BioGRID) [PMID 31586073]; RAB3GAP2 (BioGRID) [PMID 35831314]; SMARCC1 (BioGRID) [PMID 35831314]; SMARCC2 (BioGRID) [PMID 35831314]; SRSF1 (BioGRID) [PMID 35831314]; WDR55 (BioGRID) [PMID 35831314]; WRAP53 (BioGRID) [PMID 35831314]; XIAP (BioGRID) [PMID 22886722].